Organism: Homo sapiens
Source: Enrichr library Orphanet Augmented 2021
Set type: genes associated with a disease
Resource: http://www.orphadata.org/

Genes (101):
EEA1, USP34, NAA25, OPA1, NEK1, PHF3, HAUS6, ICE2, SBNO1, TASOR2, FANCM, CASP8AP2, CEP97, TAF2, MIB1, SHPRH, THOC2, PHF6, UBE3A, ZNF292, ZNF451, PUS7L, LTN1, SMARCAD1, ANKRD26,
ATR, USP9X, DMXL1, USP45, HACE1, UBR1, MTR, PIK3C2A, MTREX, BDP1, CEP290, RAB3GAP2, KIAA0586, RLIM, TPR, PIKFYVE, NPAT, WRN, CEP350, RIF1, PPIP5K2, SKIC3, PANK3, ZZZ3, CFAP97,
N4BP2, POLK, NAA15, CHM, WDR36, CAND1, IREB2, DIS3, RO60, AQR, CHD9, TAOK1, ASCC3, VIRMA, DNM1L, ATRX, CHML, ZBED6, G2E3, DHX36, ZNF644, U2SURP, ZMYM4, PHIP, ZBTB41,
EXOC5, ALG10B, CEP170, PDS5A, KRIT1, UBA6, AHCTF1, CPSF2, BCLAF1, SMARCA5, MKLN1, RANBP2, ZFR, TASOR, TRPM7, CEP295, USP37, ERCC6L2, BIRC6, UBR5, ANKRD17, MATR3, HEATR1, TNPO1, ZNF678,
PBRM1

Set: Autosomal recessive spastic paraplegia type 69 ORPHA:401830
